# PMC1559555__F1

Organism: Homo sapiens
Source: Harmonizome dataset PFOCR Pathway Figure Associations 2023
Set type: pathway

GSH metabolic pathway (Pathway Figure Optical Character Recognition, )

Genes (10):
GSS NRF1 GPX1 GCLM GSR MET GSTM1 GSTM5 GCLC GPX5

Study: PMC1559555
Link: https://pfocr.wikipathways.org/figures/PMC1559555__F1.html
